combined oxidative phosphorylation deficiency 55
Danio rerio, Alliance of Genome Resources disease annotations

A combined oxidative phosphorylation deficiency that has material basis in homozygous, compound heterozygous, or heterozygous mutation in the POLRMT gene on chromosome 19p13.

Identifier: DOID:0070428
Synonyms: COXPD55; POLRMT-RELATED CONDITION
Parent terms: is a autosomal genetic disease; is a combined oxidative phosphorylation deficiency
Evidence codes: IEA electronic annotation

Associated genes (1):
- polrmt (polymerase (RNA) mitochondrial (DNA directed)): implicated via orthology, IEA based on POLRMT (Hsa)
